endoplasmic reticulum signal sequence receptor activity
Bos taurus, Gene Ontology annotations

Binding to an endoplasmic reticulum signal peptide, a short stretch of amino acids found in a protein that acts as a signal to localize the protein to the endoplasmic reticulum.

Identifier: GO:0030942
Synonyms: ER signal peptide binding
Parent terms: is a signal sequence receptor activity
Aspect: molecular function
Evidence codes: IBA biological aspect of ancestor; IEA electronic annotation; ISS sequence or structural similarity

Genes annotated directly (3):
- SRP54 (signal recognition particle 54): enables, ISS; IBA; IEA
- SRP68 (signal recognition particle 68): enables, IEA
- SRP14 (signal recognition particle 14): enables, IEA
